Organism: Drosophila melanogaster
Source: FlyEnrichr library GO Molecular Function 2018
Set type: genes annotated to a Gene Ontology molecular function

Genes (11):
CadN, Abi, arm, Hakai, p120ctn, Dlish, ck, siz, CadN2, ds, ft

Gene list: cadherin binding (GO:0045296)
